Organism: Homo sapiens
Source: SynGO expert annotations, shown on human orthologs

Genes annotated directly (13):
- CADPS (calcium dependent secretion activator): (Cultured neurons, Genetic transformation, Optical physiology) PMID 25719439; (Cultured neurons, Genetic transformation, Microscopy, Whole-cell patch clamp) PMID 20515653
- CADPS2 (calcium dependent secretion activator 2): (Cultured neurons, Genetic transformation, Microscopy, Whole-cell patch clamp) PMID 20515653
- DNM1 (dynamin 1): (Intact tissue, Genetic transformation, Wide-field fluorescence) PMID 25904335
- DNM2 (dynamin 2): (Intact tissue, Genetic transformation, Wide-field fluorescence) PMID 25904335
- DNM3 (dynamin 3): (Intact tissue, Genetic transformation, Wide-field fluorescence) PMID 25904335
- RAB10 (RAB10, member RAS oncogene family): (Intact tissue, Genetic transformation, RNAi / shRNA, Antibody, Wide-field fluorescence) PMID 23100538
- RAB5A (RAB5A, member RAS oncogene family): (Intact tissue, Genetic transformation, RNAi / shRNA, Antibody, Wide-field fluorescence) PMID 23100538
- RAB5B (RAB5B, member RAS oncogene family): (Intact tissue, Genetic transformation, RNAi / shRNA, Antibody, Wide-field fluorescence) PMID 23100538
- RAB5C (RAB5C, member RAS oncogene family): (Intact tissue, Genetic transformation, RNAi / shRNA, Antibody, Wide-field fluorescence) PMID 23100538
- RIMS1 (regulating synaptic membrane exocytosis 1): (Cultured neurons, Genetic transformation, pHluorin assay) PMID 31679900
- SNAP25 (synaptosome associated protein 25): (Cultured neurons, Genetic transformation, Wide-field fluorescence, pHluorin assay) PMID 28404788
- STXBP1 (syntaxin binding protein 1): (Cultured neurons, Genetic transformation, Microscopy, Whole-cell patch clamp) PMID 18031683
- SYT10 (synaptotagmin 10): (Intact tissue, Genetic transformation, Whole-cell patch clamp) PMID 28683263

Further genes annotated to more specific terms (11):
- RAB3A (RAB3A, member RAS oncogene family)
- P2RX7 (purinergic receptor P2X 7)
- PRKCE (protein kinase C epsilon)
- PTPN23 (protein tyrosine phosphatase non-receptor type 23)
- UNC13B (unc-13 homolog B)
- RAB11B (RAB11B, member RAS oncogene family)
- TBC1D2B (TBC1 domain family member 2B)
- EVI5 (ecotropic viral integration site 5)
- STXBP5 (syntaxin binding protein 5)
- TBC1D2 (TBC1 domain family member 2)
- EVI5L (ecotropic viral integration site 5 like)

Synaptic term: presynaptic dense core vesicle exocytosis
Identifier: GO:0099525
Parent terms: under process in the presynapse
Child terms with annotated genes: regulation of presynaptic dense core vesicle exocytosis (11)
